Organism: Homo sapiens
Source: Enrichr library ChEA 2022
Set type: target genes near binding peaks of a transcription factor in ChIP experiments
Resource: https://maayanlab.cloud/chea3/

Genes (152):
VDAC1, SRGAP2, DDX60L, MXRA7, PBX3, DNM3, CBFA2T2, FYN, BCAT2, GRID2, MYO3B, BCL2L13, VPS13C, PHOX2B, PPARGC1A, OSBPL3, CACNA2D3, ARL17A, STARD4, PLEKHM1, ELAVL4, DBH, TRAPPC9, TCF4, TLR7,
KRT19, ARPC2, EYS, TOM1L1, TMX4, TGM2, CCDC68, RUNX1T1, DNAJB8, KIAA0825, MYO1B, ZBTB18, RARA, SST, KCNJ6, GPRC5A, MICAL2, GRK5, GRWD1, PSME3IP1, RPRD1B, ENOX1, RNF145, LMO4, CROT,
DRGX, CNOT10, SLC22A8, MTFR1L, CCDC88C, ACACB, RHBG, SVOPL, IFT57, PRCD, B3GNT4, KIAA0319, TVP23B, FCER1A, CYB561, FGL1, ERCC6, PRKCH, SATB1, GTF2IRD1, ECT2, MYT1L, NRP1, STOM, SEMA5B,
TNFRSF19, SMAD1, BDNF, G3BP1, GCSAM, RSRC1, RAPGEF2, CBX5, PKDCC, DIABLO, GPER1, ETS2, MACF1, PRRT4, ADGRD1, PDZRN3, SLC25A12, ZMAT4, PRG2, PIK3R3, STAMBPL1, EPB41, SCN1A, DAB1, PPFIA4,
LZTS1, TVP23C, TRAF4, RMDN3, PACSIN3, GBP4, TPM1, WNT5B, WDR74, NBEA, CYP20A1, NRXN1, FLRT1, POGZ, CABLES1, P2RY6, ADD1, RP1L1, ICA1, NT5DC2, GRM8, KCNK2, ABCA12, PDE3A, LIMA1,
RBFOX1, ATP2C1, SLIT3, FRMD7, SLC4A8, NOC2L, CLPB, PDPR, SSUH2, WDR35, HDAC9, HTR3B, DLEU7, CHRNA9, DPYS, LRRN4, KIAA1217, GFRA3, ADCK1, KCTD7, LRIG1, TNR, MECOM, ZNF608, HNMT,
KCNH2, ZNF235

Set: ISL1 30127528 ChIP-Seq KELLY Human Brain Neuroblastoma
Study: PMID:30127528
